# PD232429

Organism: Homo sapiens
Source: Probes & Drugs

Targets (15):
- ATM (ATM serine/threonine kinase): biochemical pActivity 4.8
- MAPT (microtubule associated protein tau): biochemical pActivity 6.05
- MEN1 (menin 1): biochemical pActivity 4.82
- CASP1 (caspase 1): biochemical pActivity 5.9
- ALDH1A1 (aldehyde dehydrogenase 1 family member A1): biochemical pActivity 4.55
- RAB9A (RAB9A, member RAS oncogene family): biochemical pActivity 5.5
- LEF: biochemical pActivity 5.0
- KDM4E (lysine demethylase 4E): biochemical pActivity 4.55
- USP2 (ubiquitin specific peptidase 2): biochemical pActivity 4.9
- BRCA1 (BRCA1 DNA repair associated): biochemical pActivity 4.5
- CASP7 (caspase 7): biochemical pActivity 5.8
- HBB (hemoglobin subunit beta): biochemical pActivity 4.7
- HSD17B10 (hydroxysteroid 17-beta dehydrogenase 10): biochemical pActivity 4.6
- KMT2A (lysine methyltransferase 2A): biochemical pActivity 4.82
- HPGD (15-hydroxyprostaglandin dehydrogenase): biochemical pActivity 4.8
